Organism: Mus musculus
Source: miEAA, TransmiR Transcription factors precursor

microRNAs (209):
mmu-let-7f-2, mmu-mir-101b, mmu-mir-101c, mmu-mir-103-1, mmu-mir-106b, mmu-mir-107, mmu-mir-1192, mmu-mir-12180, mmu-mir-12182, mmu-mir-12184, mmu-mir-12185, mmu-mir-12186, mmu-mir-12188, mmu-mir-12193, mmu-mir-12197, mmu-mir-130b, mmu-mir-140, mmu-mir-148a, mmu-mir-148b, mmu-mir-15a, mmu-mir-15b, mmu-mir-16-1, mmu-mir-16-2, mmu-mir-1839, mmu-mir-186,
mmu-mir-1893, mmu-mir-1894, mmu-mir-1927, mmu-mir-1929, mmu-mir-1930, mmu-mir-1931, mmu-mir-1938, mmu-mir-1945, mmu-mir-1947, mmu-mir-1950, mmu-mir-1956, mmu-mir-1958, mmu-mir-1970b, mmu-mir-1970c, mmu-mir-1981, mmu-mir-1982, mmu-mir-1b, mmu-mir-210, mmu-mir-21a, mmu-mir-22, mmu-mir-25, mmu-mir-2861, mmu-mir-28a, mmu-mir-29b-2, mmu-mir-29c,
mmu-mir-301a, mmu-mir-301b, mmu-mir-3057, mmu-mir-3064, mmu-mir-3073a, mmu-mir-3073b, mmu-mir-3077, mmu-mir-3082, mmu-mir-3083b, mmu-mir-3084-1, mmu-mir-3084-2, mmu-mir-3092, mmu-mir-3094, mmu-mir-3095, mmu-mir-3098, mmu-mir-3099, mmu-mir-3101, mmu-mir-3105, mmu-mir-3109, mmu-mir-3113, mmu-mir-320, mmu-mir-324, mmu-mir-33, mmu-mir-339, mmu-mir-345,
mmu-mir-3473d, mmu-mir-3473e, mmu-mir-3473g, mmu-mir-3535, mmu-mir-3572, mmu-mir-361, mmu-mir-3960, mmu-mir-3968, mmu-mir-423, mmu-mir-455, mmu-mir-491, mmu-mir-497b, mmu-mir-5100, mmu-mir-5104b, mmu-mir-5107, mmu-mir-5113, mmu-mir-5116, mmu-mir-5121, mmu-mir-5124a, mmu-mir-5125, mmu-mir-5130, mmu-mir-5133, mmu-mir-5615-1, mmu-mir-5618, mmu-mir-5619,
mmu-mir-5620, mmu-mir-5625, mmu-mir-5627, mmu-mir-574, mmu-mir-6236, mmu-mir-6371, mmu-mir-6372, mmu-mir-6391, mmu-mir-6407, mmu-mir-6418, mmu-mir-6539, mmu-mir-6541, mmu-mir-6546, mmu-mir-664, mmu-mir-6769b, mmu-mir-677, mmu-mir-686, mmu-mir-6897, mmu-mir-6900, mmu-mir-6904, mmu-mir-6907, mmu-mir-6908, mmu-mir-6910, mmu-mir-6911, mmu-mir-6912,
mmu-mir-6913, mmu-mir-6916, mmu-mir-6921, mmu-mir-6922, mmu-mir-6926, mmu-mir-6943, mmu-mir-6946, mmu-mir-6951, mmu-mir-6954, mmu-mir-6955, mmu-mir-6960, mmu-mir-6967-1, mmu-mir-6967-2, mmu-mir-6968, mmu-mir-6970, mmu-mir-6971, mmu-mir-6975, mmu-mir-6979, mmu-mir-6986, mmu-mir-6987, mmu-mir-6988, mmu-mir-6990, mmu-mir-6992, mmu-mir-6993, mmu-mir-6998,
mmu-mir-7001, mmu-mir-7004, mmu-mir-7009, mmu-mir-7011, mmu-mir-7015, mmu-mir-7019, mmu-mir-702, mmu-mir-7024, mmu-mir-7026, mmu-mir-7038, mmu-mir-704, mmu-mir-7042, mmu-mir-7046, mmu-mir-7048, mmu-mir-7049, mmu-mir-7052, mmu-mir-7053, mmu-mir-7054, mmu-mir-7059, mmu-mir-7061, mmu-mir-7067, mmu-mir-707, mmu-mir-7073, mmu-mir-7082, mmu-mir-7085,
mmu-mir-7088, mmu-mir-7089, mmu-mir-709, mmu-mir-7092, mmu-mir-7093, mmu-mir-7115, mmu-mir-7118, mmu-mir-7212, mmu-mir-7219, mmu-mir-7237, mmu-mir-761, mmu-mir-7647, mmu-mir-7650, mmu-mir-7653, mmu-mir-7657, mmu-mir-7664, mmu-mir-7669, mmu-mir-7670, mmu-mir-7671, mmu-mir-7674, mmu-mir-7678, mmu-mir-7a-1, mmu-mir-802, mmu-mir-8093, mmu-mir-8094,
mmu-mir-8098, mmu-mir-8099-1, mmu-mir-8101, mmu-mir-8112, mmu-mir-8115, mmu-mir-877, mmu-mir-93, mmu-mir-9769, mmu-mir-98

microRNA set: Xbp1
